# negative regulation of protein deubiquitination

Organism: Rattus norvegicus
Source: Gene Ontology annotations
Aspect: biological process
Evidence codes: IEA electronic annotation; ISO sequence orthology

Any process that decreases the frequency, rate or extent of protein deubiquitination. Protein deubiquitination is the removal of one or more ubiquitin groups from a protein.

Genes annotated directly (2):
- Dnajb2 (DnaJ heat shock protein family (Hsp40) member B2): involved in, ISO
- Trim21 (tripartite motif-containing 21): involved in, IEA; ISO

Further genes annotated to more specific terms (2):
- Park7 (Parkinsonism associated deglycase)
- Ubxn1 (UBX domain protein 1)

Identifier: GO:0090086
Parent terms: is a regulation of protein deubiquitination; is a negative regulation of protein modification by small protein conjugation or removal
Regulates: negatively regulates protein deubiquitination
Child terms with annotated genes: negative regulation of protein K48-linked deubiquitination (2)
